Organism: Saccharomyces cerevisiae S288C
Source: Alliance of Genome Resources disease annotations
Evidence codes: IEA electronic annotation

Associated genes (1):
- STE6 (ATP-binding cassette a-factor transporter STE6): implicated via orthology, IEA based on ABCB1 (Hsa)

Disease: cannabis dependence
A drug dependence that involves the continued use of cannabis despite problems related to use of the substance.
Identifier: DOID:1849
Synonyms: marijuana dependence
Parent terms: is a hallucinogen dependence
